PKR-mediated signaling
Rattus norvegicus, Reactome, Enrichment Map gene sets

Identifier: R-RNO-9833482.1
Note: members projected from human orthologs

Genes (49):
- Tp53 (tumor protein p53)
- Hspa1b (heat shock protein family A (Hsp70) member 1B)
- Map2k6 (mitogen-activated protein kinase kinase 6)
- Fancl (FA complementation group L)
- Cdk1 (cyclin-dependent kinase 1)
- Fancc (FA complementation group C)
- Faap20 (FA core complex associated protein 20)
- Ptpn2 (protein tyrosine phosphatase, non-receptor type 2)
- Hspa8 (heat shock protein family A (Hsp70) member 8)
- Isg15 (ISG15 ubiquitin-like modifier)
- Fancb (FA complementation group B)
- Chuk (component of inhibitor of nuclear factor kappa B kinase complex)
- Stat3 (signal transducer and activator of transcription 3)
- Arih1 (ariadne RBR E3 ubiquitin protein ligase 1)
- Fancf (FA complementation group F)
- Dus2 (dihydrouridine synthase 2)
- Mavs (mitochondrial antiviral signaling protein)
- Npm1 (nucleophosmin 1)
- Ppp2ca (protein phosphatase 2 catalytic subunit alpha)
- Hspa1l (heat shock protein family A (Hsp70) member 1 like)
- Trim25 (tripartite motif-containing 25)
- Ilf2 (interleukin enhancer binding factor 2)
- Ilf3 (interleukin enhancer binding factor 3)
- Adar (adenosine deaminase, RNA-specific)
- Dhx9 (DExH-box helicase 9)
- Snca (synuclein alpha)
- Ikbkg (inhibitor of nuclear factor kappa B kinase regulatory subunit gamma)
- Stat1 (signal transducer and activator of transcription 1)
- Ppp2r1a (protein phosphatase 2 scaffold subunit A alpha)
- Dnajc3 (DnaJ heat shock protein family (Hsp40) member C3)
- Hspa1a (heat shock protein family A (Hsp70) member 1A)
- Ikbkb (inhibitor of nuclear factor kappa B kinase subunit beta)
- Hspa2 (heat shock protein family A (Hsp70) member 2)
- Fance (FA complementation group E)
- Prkra (protein activator of interferon induced protein kinase EIF2AK2)
- Mapt (microtubule-associated protein tau)
- Eif2ak2 (eukaryotic translation initiation factor 2-alpha kinase 2)
- Faap100 (FA core complex associated protein 100)
- Ppp2cb (protein phosphatase 2 catalytic subunit beta)
- Tarbp2 (Tarbp2 subunit of RISC loading complex)
- Ube2l6 (ubiquitin-conjugating enzyme E2L 6)
- Sphk1 (sphingosine kinase 1)
- Ppp2r5a (protein phosphatase 2, regulatory subunit B', alpha)
- Fanca (FA complementation group A)
- Ppp2r1b (protein phosphatase 2 scaffold subunit A beta)
- Faap24 (FA core complex associated protein 24)
- Fancg (FA complementation group G)
- Fancm (FA complementation group M)
- Nck1 (NCK adaptor protein 1)
